microRNA set: GO0016485 protein processing
Species: Homo sapiens
Database: miEAA, miRWalk GO mature

microRNAs (69):
hsa-let-7a-5p, hsa-let-7b-5p, hsa-let-7c, hsa-let-7c-5p, hsa-let-7f-5p, hsa-let-7g-5p, hsa-miR-103a-3p, hsa-miR-106b-3p, hsa-miR-106b-5p, hsa-miR-107, hsa-miR-10a-5p, hsa-miR-122-5p, hsa-miR-124-3p, hsa-miR-125b-5p, hsa-miR-128-3p, hsa-miR-1301-3p, hsa-miR-130b-3p, hsa-miR-132-3p, hsa-miR-135a-5p, hsa-miR-138-5p, hsa-miR-145-5p, hsa-miR-148b-3p, hsa-miR-150-5p, hsa-miR-155-5p, hsa-miR-16-5p,
hsa-miR-17-5p, hsa-miR-183-5p, hsa-mir-186, hsa-miR-186-5p, hsa-miR-192-5p, hsa-miR-196a-5p, hsa-miR-20a-5p, hsa-miR-21-5p, hsa-miR-212-3p, hsa-miR-215-5p, hsa-miR-221-3p, hsa-miR-24-3p, hsa-miR-26a-5p, hsa-miR-26b-5p, hsa-miR-30d-5p, hsa-miR-320a-3p, hsa-miR-320b, hsa-miR-331-3p, hsa-miR-335-5p, hsa-miR-339-5p, hsa-miR-33a-5p, hsa-miR-34a-5p, hsa-miR-34b-3p, hsa-miR-34b-5p, hsa-miR-34c-5p,
hsa-miR-375-3p, hsa-miR-378a-3p, hsa-miR-421, hsa-miR-423-5p, hsa-miR-429, hsa-miR-449c-5p, hsa-miR-451a, hsa-miR-454-3p, hsa-miR-484, hsa-miR-562, hsa-miR-615-3p, hsa-miR-7-5p, hsa-miR-744-5p, hsa-miR-769-5p, hsa-miR-877-3p, hsa-miR-92a-3p, hsa-miR-93-3p, hsa-miR-93-5p, hsa-miR-98-5p
